Organism: Homo sapiens
Source: Harmonizome dataset Klijn et al., Nat. Biotechnol., 2015 Cell Line Gene CNV Profiles
Set type: cell line
Association: gene-cell line associations by copy number variation of gene across cell lines
Measurement: copy number variation by microarray

High copy number (266):
ACTR10 RTN1 SLC22A17 ROCK1 LRRC9 MIR5586 CCDC198 EFS EXOC5 ARMH4 OTX2 OTX2-AS1 CPQ HOMEZ CMTM5 SLC35F4 NAA30 IL25 PELI2 TMEM260 RNF212B AP5M1 MYH6 MIR208A PPP1R3E
BCL2L2-PABPN1 PABPN1 BCL2L2 AHDC1 WASF2 FGR KCNH5 CCAT1 MIR4314 ALOX12B MAP3K6 CD164L2 FCN3 GPR3 SYTL1 TMEM222 CCDC175 PAFAH1B1 ATP2A3 RNU6-48P LOC644961 RTBDN PRDX2 RNASEH2A JUNB
MIR5684 HOOK2 MIR1253 P2RX1 CAMKK1 CLUH P2RX5-TAX1BP3 P2RX5 EMC6 TAX1BP3 ALOXE3 RPH3AL RAP1GAP2 SNORD41 TNPO2 TRIR LOC648044 FBXW9 DHPS WDR83 WDR83OS MAN2B1 PTGER1 CASC8 POU5F1B
PKN1 HASPIN BEST2 ITGAE GET3 LOC100506388 SNRPGP15 GIPC1 DNAJB1 MIR639 TECR NDUFB7 ABI3BP MIR3183 NCBP3 DDX39A ADGRE5 MIR1204 MYC TFG DOC2B LOC100506371 ZNF791 ZNF490 ARB2BP
TRMT10C PCNP SENP7 TOMM70 NIT2 MAST1 IMPG2 SMG6 LOC100287852 ZBTB11 LNP1 RPL24 ZBTB11-AS1 ADGRG7 OR5H2 AREL1 PDCL3P4 SDC2 ZNF682 CEP97 TMEM45A NXPE3 FCF1 ZNF253 LINC00663
ZNF506 ZNF93 ZNF101 E2F3 ZNF564 ABR BOC OR5H6 NFKBIZ ZNF44 ZNF709 LOC100287160 TBC1D23 CD96 LOC152225 LINC00635 OR5AC2 ZNF14 ZNF563 ZNF799 ZBED2 ZNF442 LINC00636 ZNF443 PLCXD2
OR5H1 OR5H14 MIR567 GTPBP8 ZFYVE1 RMP64 C3orf52 PHLDB2 GCSAM OR5H15 TMPRSS7 CTNS CD200R1 LOC100129297 CD200R1L LTBP2 ABHD10 TAGLN3 USP32P1 FAM106C CCDC144A KRT16P2 TNFRSF13B ZZEF1 SDHAP2
MUC4 CLEC17A LOC100508227 MIR570 MIR570HG MPRIP C3orf70 LOC220729 MAP3K13 BDH1 EHHADH-AS1 TNK2 ST6GAL1 EHHADH TNK2-AS1 TRA2B RUBCN LOC100129516 MIR548AQ IGF2BP2 MIR922 IGF2BP2-AS1 MUC20 TMEM41A LIPH
SENP2 DRC9 LRCH3 FYTTD1 RPL35A GYG2P1 NUMB SDHAP1 PIGZ NCBP2AS2 USP13 CCDC80 BMP3 NCBP2 LMLN PEX5L SENP5 PEX5L-AS2 PRKG2 TIFA NEUROG2 RASGEF1B ALPK1 TSPAN5 PRDM8
LOC100507487 TMEM150C LINC00575 SCD5 ENOPH1 MIR575 APOD HNRNPDL ANKRD18DP CDC50CP PPEF2 MMAA FAM47E TBC1D9 CXCL13 SOWAHB C4orf51 RAB33B TMEM154 SETD7 MAML3 LOC100507661 AADAT LOC100505685 LOC100506085
PRSS48 MGST2 RPS4Y1 ZNF827 MFAP3L TMEM131L FHDC1 P2RY8 AKAP17A XGY2 CD99P1 SHOX MIR3690 PPP2R3B SRY FAM47E-STBD1

Low copy number (1266):
ACTR1B, C2orf92, BANK1, HTR1B, HLA-DRB6, RAD9A, CLCF1, POLD4, PPP1CA, TBC1D10C, SLCO4A1-AS1, SLCO4A1, LOC100130987, FLJ32154, SART1, CARNS1, TSGA10IP, EIF1AD, CST6, BANF1, CATSPER1, KLC2, YIF1A, TMEM151A, RAB1B,
CNIH2, RPS6KB2, PTPRCAP, NTSR1, CORO1B, MYEOV, CD248, RIN1, MIR3164, DRAP1, TPCN2, C11orf68, BRMS1, B3GNT1, LOC100131174, PACS1, LINC00659, GPR152, MRGBP, CCND1, LTO1, ANKRD13D, SSH3, GRK2, TMEM134,
CABP4, OGFR, GAL3ST3, CDK2AP2, PITPNM1, CABP2, COL9A3, DIDO1, TCFL5, DPH3P1, SLC29A2, GID8, AIP, IGHMBP2, KDM2A, GSTP1, DPP3, RHOD, SYT12, C11orf86, BBS1, MRPL11, NPAS4, PELI3, PC,
SF3B2, LOC100505504, SLC17A9, MRGPRD, TBX10, MRPL21, NUDT8, DOC2GP, NDUFV1, MIR3163, RBM14, P2RY6, ACY3, FGF19, FGF4, ACTN3, ZDHHC24, SHANK2, CFL1, CTSW, CCDC85B, FOSL1, FIBP, RBM4, LRP5,
RBM14-RBM4, B3GAT3, ROM1, MTA2, EML3, CTSF, EFEMP2, MUS81, RBM4B, SPTBN2, RCE1, LRFN4, MRGPRF, CHRDL2, C11orf24, ALDH3B2, P2RY2, CCS, TUT1, EEF1G, CCDC87, MIR548K, PPFIA1, LOC100287837, ARHGEF17,
FADD, MIR139, CPT1A, SNX32, MIR4696, TOP6BL, UNC93B1, PDE2A, OVOL1, FGF3, ALDH3B1, AP5B1, CTTN, LINC02584, TESMIN, DMRT2, GAL, ANO1, RNASEH2C, KAT5, NDUFS8, MIR4691, GANAB, MAP3K11, PPP6R3,
MIR3664, USP35, KCNK7, SHANK2-AS3, KMT5B, SERPINH1, TCIRG1, DHCR7, NADSYN1, PCNX3, LTBP3, ZNRD2, ZNRD2-DT, FAM89B, EHBP1L1, NRXN2, RELA, ARAP1-AS2, GDPD5, FLJ20712, CHKA, LOC339902, MAP6, BMPER, ARAP1,
KCTD21, SCYL1, SIPA1, MIR4489, MIR4690, C11ORF48, INTS5, CSKMT, UQCC3, SNORA57, KRTAP5-7, UCP3, UCP2, FOLR1, ANAPC15, FOLR3, UBXN1, TTC9C, ZBTB3, POLR2G, TAF6L, HNRNPUL2-BSCL2, HNRNPUL2, BSCL2, GNG3,
LRRN4CL, GUCY2EP, KCTD21-AS1, FAM86C2P, LRTOMT, LINC00273, RELT, SLC22A12, RASGRP2, LAMTOR1, MIR3165, DNAJB13, NKD2, KLHL35, OMP, ARRB1, NUMA1, STARD10, RNU6-46P, CHRM1, MYO7A, KRTAP5-11, CAPN5, KRTAP5-8, SLC12A7,
SHANK2-AS1, SLC22A6, LOC100506766, MIR4635, PHOX2A, INPPL1, IL18BP, FKBP2, DBN1, MACROD1, PRR7, PDLIM7, ANKRD33B, GRK6, FOLR2, HK3, PFN3, F12, SLC34A1, KRTAP5-10, SLC6A18, KRTAP5-9, LOC100506688, MIR326, CCDC86,
PRR7-AS1, MS4A10, SLC6A19, LRRC10B, MIR4488, C7, FLRT1, PTGDR2, MROH2B, POLA2, LRRC32, ZBTB35, LOC100506639, FLJ32255, ANXA2R, LOC648987, LOC153684, LOC100132356, LOC730974, BAD, PPP1R14B, PLCB3, MS4A15, PYGM, RGS14,
RCOR2, TERT, GDNF, DDX41, CD5, UGT3A1, SCGB1A1, LOC100506406, NNT, AHRR, UGT3A2, TRPT1, FERMT3, NUDT22, VEGFB, DNAJC4, FRMD8, STIP1, MARK2, CD6, PAIP1, OXCT1, CCL28, DAP, NIM1K,
NNT-AS1, DOK3, SLC3A2, TMEM267, BRD9, GPR137, SNHG1, SNORD30, SNORD31, SNORD22, SNORD25, SNORD27, SNORD26, SNORD29, SNORD28, PGA3, PGA4, UNC5A, WNT11, VPS37C, SLC22A8, RPS3, C6, CAPSL, MIR4283-2,
SNORD15A, PGA5, CDC42EP2, DPF2, FAM193B, LOC402269, NAA40, TRIP13, TRMT112, KCNK4, CATSPERZ, PRDX5, ESRRA, RNU6-45P, COX8A, SNORD15B, GHR, RAB3IL1, SLC25A45, C5orf34, HMGCS1, FADS3, TMEM258, FEN1, FADS1,
FADS2, MIR611, MIR1908, MYRF, LOC100129473, NDUFS6, MRPL36, PDCD6, SPINDOC, SLC22A11, ZP1, PRPF19, ZDHHC11, OTUB1, SH3PXD2B, SLCO2B1, AGXT2, TPPP, CCDC152, EXOC3-AS1, RPL37, LOC100506548, SNORD72, CARD6, KCNIP1,
PLCXD3, FAM86C1P, SDHA, CCDC127, TIGD3, CEP72, MS4A18, ZAP70, C9, SLC9A3, MIR4456, SLC9A3-OT1, LOC100288152, EXOC3, LOC100128340, ARSI, PPARGC1B, NEURL1B, LOC100128482, MIR5003, MYRF-AS1, LMAN2, LRRC14B, SLC22A20P, RXFP3,
KCNMB1, RIMOC1, FBXO4, CDCA5, LINC01511, PRKAA1, IRX4, LINC02145, MOGAT2, TSKU, DAB2, SELENOP, PTGER4, TTC33, RNF121, MALAT1, PLEKHG4B, ADAMTS12, LOC728554, MIR4279, CLPTM1L, FGF18, TMEM132A, SLC15A3, TCOF1,
MIR4692, PDZD2, LOC202181, LINC01019, SF1, VWCE, CD74, VPS51, ROPN1L, RAI14, ZFPL1, CATSPERH, ANXA6, MTMR12, MIR4277, MIR4457, ASRGL1, NPR3, SUB1, B4GALT7, CAPN1, SLC45A2, TSPAN17, TMED9, DEFB108B,
FAM153A, TMEM109, ERGIC1, FGF1, NAALADL1, HRH2, ZNF705EP, IRX1, OR2V2, PRLR, ZNHIT2, ERV3-1, FAU, TTC23L, LOC100289098, ICE1, TM7SF2, NEAT1, MRPL49, SYVN1, KCTD7, CFAP90, EGFLAM-AS4, EGFLAM-AS2, EGFLAM,
IL7R, HLA-DRB3, HLA-DRB4, CCT6A3P, LOC100129216, OR2V1, LOC728613, SLC6A3, LOC283214, LOC100133315, C1QTNF3, TRIO, LOC340113, AMACR, C1QTNF3-AMACR, TNIP1, LOC728975, SPDYC, GPHA2, PPP2R5B, LOC100133299, DOCK2, LINC01366, LOC493754, KPNA7,
ARL2, BATF2, SNX15, ARL2-SNX15, SAC3D1, MAJIN, MIR4638, TRIM41, LINC00174, CPLX2, TRIM7, SDHAP3, LOC100507546, FYB1, DNAJC21, TARS1, INTS4P2, FAT2, SPRY4, CCT6A2P, CCDC88B, SNORA22, LIFR, TPST1, LOC100506858,
CLPB, MIR612, ZDHHC11B, ADAMTS16, GPX3, ATG2A, ATG16L2, EHD1, LOC100653200, LOC100130744, MEN1, MAP4K2, LRRC55, LOC100133106, MIR378E, MIR192, MIR194-2, MED10, ARAP3, SAXO4, MXD3, CDC42BPG, INSYN2B, ASL, RAD1,
BRIX1, PAAF1, PLAAT5, DKFZP434F142, LIFR-AS1, PRELID1, RAB24, DGAT2, GUSB, SBDS, LOC441242, SMIM23, SYNPO, CRCP, ZFR, RACK1, VKORC1L1, NAT16, MIR3650, NSUN2, LINC01018, ALG8, DUSP1, CMBL, LOC100128508,
GTF2IRD2P1, LOC100507384, SCGB1D4, ZNF117, MS4A8, LPCAT1, CAMK2A, CSF1R, FCHSD1, ADAM19, MIR579, FASTKD3, LINC01020, CDX1, SH3RF2, FOXI1, ANKH, DROSHA, MARCHF6, GOLPH3, LOC285692, LOC729915, NSUN5, MIR378A, RABGEF1,
SRD5A1, MTRR, SLC1A3, ATPSCKMT, CCT5, OSMR, STAG3L3, LOC100093631, TRIM74, NCF1B, NSUN5P2, AFAP1L1, BTNL9, C5orf22, PROP1, FAM153CP, LOC644794, TMEM248, DDB1, DGAT2L7P, FAM153B, TYW1, SLC6A7, GTF2IRD1P1, ABLIM3,
PLOD3, OCM2, SPEF2, OTULIN, MOGAT3, LGALS12, POM121, CDH6, SNORD123, SNHG18, LOC641746, TAS2R1, POLD3, TRIM50, FKBP6, SNORD96A, NIPAL4, INCENP, THOC3, SEMA5A, ADCY2, SLC22A9, GAB2, GABRP, NSG2,
PLAAT2, SPDYE7P, BOD1, NDUFC2, SKP2, PDGFRB, OTULINL, MYO10, LOC100288268, SAP30L, MIR143, MIR145, HAND1, CARMN, THRSP, PLAAT4, BEST1, LOC100507387, IRX2, IRX2-DT, ZNHIT1, CLDN15, FTH1, NDUFC2-KCTD14, LMTK2,
COL23A1, RPL26L1, RETREG1, TMEM130, VGF, MLXIPL, SLC36A2, FAM168A, CTNND2, FIS1, SNORD95, ZNF273, FAM131B, LOC100268168, MIR4650-1, RNF44, MGC72080, TRRAP, MIR580, CTB-174D11.1, LMBRD2, ZNF736, LOC399900, PCYOX1L, IL17B,
GRPEL2, NUP155, WDR70, PLAAT3, SLC36A1, MIR3609, ZNF727, FGF10, RPS6KA4, LOC729080, AP1S1, MIR4653, SBDSP1, B3GNT6, DNAH5, LINC01005, SAP30L-AS1, MIR1237, DELE1, SPARC, TECPR1, OR2Y1, STK10, ZNF622, ARHGEF37,
PLEKHB1, ZNF679, SCGB1D2, LOC100507521, MIR4637, HCN1, WWC1, C5orf58, PMS2P4, SCGB2A2, SCGB1D1, LOC441239, KEL, LOC285593, SQSTM1, STAG3L4, MIR585, LINC01187, TRPV5, OR2AT4, ZYX, MARCHF11, HEIH, SOFU1, LCP2,
MIR1294, BHLHA15, LOC729506, BCL7B, LINC00847, TBL2, BAZ1B, FZD9, CPLANE1, KCTD14, LOC646719, RANBP3L, MIR146A, BRI3, BASP1-AS1, TRPV6, NADK2, TMEM138, TMEM216, RELL2, SDHAF2, PCDH12, DAGLA, LOC100507507, CYB561A3,
TKFC, CYSTM1, INTS4P1, LOC100287896, XRRA1, LIPT2, ZNF735, LOC401176, MIR3142, ADRB2, ZNF680, LOC100506674, SCGB2A1, MIR5692A2, MIR5692A1, MIR5692C2, MRPS30, PCOLCE, PCOLCE-AS1, FBXO24, LOC100128059, SLC22A10, ZNF107, RICTOR, ARHGAP26,
HMGXB3, LOC285627, GALNT10, SLC36A3, GM2A, CPSF7, GLRA1, KCNE3, MIR4636, VPS37D, AGFG2, ZFTA, TYW1B, LOC100506447, LOC100287834, CCDC69, YWHAEP1, MGAT1, MIR4458, SERPINE1, CCNJL, ADAMTS2, MIR4458HG, MRPL48, HBEGF,
LRCH4, ZFP62, DNAJC30, MOSPD3, PFDN1, ARHGAP26-AS1, RNF169, COA4, EPHB6, LOC442132, FBXL7, RAB6A, BAIAP2L1, TBC1D9B, BUD23, SAP25, ZNF733P, LOC100287704, C2CD3, FAF2, MRNIP, SLC4A9, NPTX2, NHP2, RMND5B,
BASP1, EPO, POP7, MYBPC3, TRIM56, TRIP6, MIR887, SLC12A9, ACHE, UFSP1, SRRT, EPHB4, NIPBL, MADD, TFR2, ACTL6B, P4HA3, LOC401177, SPCS2, HIGD2A, TENM2, RTN3, HARS2, THAP12, DND1,
MIR3655, HARS1, WDR55, NDUFA2, TMCO6, IK, MYOZ3, CLCN1, SPI1, ZMAT2, PARP12, SPDL1, KIF4B, CREB3L1, CD14, HDAC3, TRIM52, LOC100132062, OR4F3, TRIM52-AS1, GIGYF1, IGIP, NOP16, STC2, ATL3,
MALINC1, PURA, CLTB, SLC22A24, PPME1, LOC100506127, HNRNPAB, GMCL2, NPM1, VTRNA1-1, GNB2, PDE6A, N4BP3, PCDHGA2, PCDHGA1, PCDHGA3, PCDHGB1, PHYKPL, LARP1, SMURF1, ZNF92, SLC22A25, PCDHGA4, MIR3912, LINC01007,
ZAN, PCDHGB2, NEU3, GDPD4, MDK, MIR4650-2, HSPA9, TENM4, MIR378H, PCDHGA5, EIF4EBP3, SAMD9, SNORD63, MYL10, LOC643201, FABP6, SH3TC2, PDPR, SEPHS1P1, PCDHGB3, MIR335, MEST, MESTIT1, ARNT2, FAXDC2,
CLEC18C, MAML1, MGAT4B, LTC4S, MIR1229, LOC255187, MIR584, LINC02716, C1QTNF2, MIR1271, ARL10, KIAA1191, PCDHGA6, SLC39A13, CEP41, SRA1, DGKZ, POU4F3, EPHA1, GRM6, RASGEF1C, MIR340, PSMC3, RNF130, MIR4688,
SAMD9L, ETF1, ZNF138, PCDHGA7, UVRAG-DT, POLR2J2, MIR4487, CHRM4, RASA4, UPK3BL1, RASA4B, SPDYE2, POLR2J3, WNT2, APBB3, SLC35A4, GRXCR2, IFT22, UIMC1, PCDHGB4, YPEL4, OR4D9, MIR130A, STX1B, MAPK9,
ZC3HC1, COPG2, STX4, OR4D6, MIR3141, NR1H3, OR5A1, ACP2, PHKG2, CFAP119, PCDHGA8, COL26A1, CHST1, CALN1, CTF1, FBXL19-AS1, MIR762, FBXL19, ORAI3, BCL7C, MIR4519, SETD1A, HSD3B7, LOC647086, LOC728145,
CRY2, TLX3, SRCAP, LOC100862671, DDB2, PGM2L1, SLC6A10PB, ST7-OT3, ASNS, PCDHGB5, HEPACAM2, PCDHGA9, RNF40, SERPING1, PCDHGB6, LOC730183, SNORA30, SLC35C1, LOC100506217, SIMC1, PCDHGA10, PCDHGB7, PCDHGA11, CBY3, CANX,
SPDYE2B, MSX2, PCDHGA12, CLDN3, BICDL3P, ABHD11, CASP2, OR5A2, OR5AN1, OR4D11, LOC100507468, HNRNPH1, OR4X2, TSGA13, CLDN4, PAK1, INTS4, TMEM139, GUSBP1, RUFY1, ZNF629, OR4D10, DPYSL3, PCDHGC3, DIAPH1,
PACSIN3, ARFGAP2, PITX1, CDH12, MPEG1, LOC100505658, OR4B1, DTX4, CLIP2, TAF7, ZNF843, COX6A2, ACCSL, CLK4, ITGAD, PMCHL1, SLC25A2, PCDHGC4, RAPSN, MIR548AL, MIR4634, VPS50, EGR1, OR4X1, ELN,
STX1A, ALDOA, LOC644762, LOC100130880, FLT4, LINC01194, ATP10B, GALNT17, ST7, FBRS, MIR4284, ST7-AS2, VTRNA1-2, DOC2A, PRDM9, PCDHGC5, METTL27, LIMK1, ADRA1B, LOC340107, SPATA31J1, MAPK8IP1, RFC2, LAT2, MIR590,
TMEM270, SIL1, TIGD6, INO80E, MIR3914-1, MIR3914-2, HIRIP3, EIF4H, PRR14, CLP1, ATP6V0E1, TLCD3B, FIMP1, FLJ16171, MFAP3, ITGAX, PTTG1, TRIM72, PYCARD-AS1, PYCARD, PYDC1, FUS, LSP1P3, CDH9, MIR1303,
FAM114A2, BCKDK, REEP2, GSTK1, GRIA1, CNOT8, KAT8, PRSS8, CROT, SLC26A2, TMX2-CTNND1, GEMIN5, MRPL22, AQP11, ZNF354A, TMX2, SELENOH, BTBD18, LINC02900, SNORA74B, CTNND1, ARMC5, SCGB3A1, ATOX1, FNDC9,
G3BP1, OSBP, DRD1, PAMR1, LOC100652758, ILK, CALCR, OR10V1, OR10V2P, MIR3162, EMSY, ACCS, PRSS36, CATSPER3, CYFIP2, TAF10, CLDN12, PPP4C, EFCAB9, CREB3L2, SEM1, LOC399886, ZDHHC5, IL3, ABCB4,
OR4C16, MIR4428, MED19, FBXW11, TMEM219, TAOK2, LOC100506937, PCDHGB8P, VKORC1, MOXD2P, UVRAG, STX3, MTX2, LOC100506136, JAKMIP2, CSF2, LINC00301, PPP2R2B, VTRNA1-3, SFXN1, MRPL16, ST7-AS1, ST7-OT4, ACSL6, MZB1,
DNAJC18, PROB1, ECSCR, STING1, SPATA24, SLC23A1, SLC25A13, BNIP1, ZNF668, SPOCK1, PANK3, ZNF646, OR4C15, CES1P2, C5orf52, AAMDC, TGFB1I1, NSD1, ABCB1, PON1, PRSS53, SRI, EBF1, SEMA3C, NKX2-5,
SPTB, ZNF346, PRSS58, TPP1, MIR489, MIR653, PAIP2, JAKMIP2-AS1, ADAM22, KLF14, DPY19L2P4, ASB4, AACSP1, CBLIF, ZNF48, MIR591

Gene list: NCI-H82
